UDP catabolic process
Sus scrofa, Gene Ontology annotations

The chemical reactions and pathways resulting in the breakdown of UDP, uridine (5'-)diphosphate.

Identifier: GO:0006256
Synonyms: UDP breakdown; UDP catabolism; UDP degradation
Parent terms: is a pyrimidine ribonucleoside diphosphate catabolic process; is a pyrimidine ribonucleotide catabolic process; is a UDP metabolic process
Aspect: biological process
Evidence codes: IBA biological aspect of ancestor; IEA electronic annotation

Genes annotated directly (3):
- ENTPD6 (ectonucleoside triphosphate diphosphohydrolase 6): involved in, IBA
- ENTPD7 (ectonucleoside triphosphate diphosphohydrolase 7): involved in, IBA
- ENTPD4 (ectonucleoside triphosphate diphosphohydrolase 4): involved in, IBA; IEA
